# TGF BETA PATHWAY

Organism: Homo sapiens
Source: PTMsigDB
Category: NetPath pathway sites

Proteins with sites that go up (13):
- GSK3B (glycogen synthase kinase 3 beta): S9 up
- RPS6KA1 (ribosomal protein S6 kinase A1): S380 up
- FOXO3 (forkhead box O3): S253 up; S318 up; S321 up
- MAP2K4 (mitogen-activated protein kinase kinase 4): S80 up; PMID 16000309
- PLCG1 (phospholipase C gamma 1): Y783 up
- STAT6 (signal transducer and activator of transcription 6): Y641 up
- ELK1 (ETS transcription factor ELK1): S383 up
- CDH5 (cadherin 5): Y658 up; Y731 up
- MAP3K3 (mitogen-activated protein kinase kinase kinase 3): S526 up
- CREB1 (cAMP responsive element binding protein 1): S133 up
- RPS6KA5 (ribosomal protein S6 kinase A5): T581 up
- PRKCZ (protein kinase C zeta): T410 up
- STAT1 (signal transducer and activator of transcription 1): Y701 up
